Organism: Xenopus laevis
Source: Alliance of Genome Resources disease annotations
Evidence codes: IEA electronic annotation

Associated genes (1):
- ifitm5.L (interferon induced transmembrane protein 5 L homeolog): implicated via orthology, IEA based on IFITM5 (Hsa)

Disease: osteogenesis imperfecta type 5
An osteogenesis imperfecta that has material basis in mutation in the IFITM5 gene on chromosome 11p15.
Identifier: DOID:0110344
Synonyms: IFITM5-RELATED CONDITION; OI5; OI, TYPE V; osteogenesis imperfecta type V
Parent terms: is a autosomal dominant disease; is a osteogenesis imperfecta
